# MRPS35

Organism: Homo sapiens
Source: miEAA, miRTarBase mature

microRNAs (5):
- hsa-miR-196b-5p
- hsa-miR-454-3p
- hsa-miR-15b-3p
- hsa-miR-16-5p
- hsa-miR-29b-3p
